# cranial nerve I

Organism: Danio rerio
Source: Alliance of Genome Resources curated wild-type expression
Aspect: zebrafish anatomy

Genes expressed here (2):
- cyp19a1b (cytochrome P450 family 19 subfamily A member 1b): (Adult, RNA in situ) PMID:15474538
- npy (neuropeptide Y): (Adult, immunohistochemistry) PMID:34359098

Identifier: ZFA:0000249
Synonyms: CN-I; olfactory nerve
Parent terms: is a cranial nerve; part of olfactory system
